Organism: Xenopus tropicalis
Source: Gene Ontology annotations
Aspect: cellular component
Evidence codes: IBA biological aspect of ancestor; IEA electronic annotation; ISS sequence or structural similarity

Genes annotated directly (2):
- inip (INTS3 and NABP interacting protein): part of, IEA; IBA
- nabp2 (nucleic acid binding protein 2): part of, ISS; IBA

GO term: SOSS complex
A protein complex that functions downstream of the MRN complex to promote DNA repair and the G2/M checkpoint. The SOSS complex associates with single-stranded DNA at DNA lesions and is composed of SOSS-B (SOSS-B1/OBFC2B or SOSS-B2/OBFC2A), SOSS-A/INTS3 and SOSS-C/C9orf80.
Identifier: GO:0070876
Parent terms: is a nuclear protein-containing complex
